# Broad ribs

Organism: Homo sapiens
Source: Human Phenotype Ontology gene annotations

Increased width of ribs

Genes with this phenotype in their diseases (25):
- ABCC9 (ATP binding cassette subfamily C member 9): Cantú syndrome (ORPHA:1517, frequent)
- ADAMTS10 (ADAM metallopeptidase with thrombospondin type 1 motif 10): Weill-Marchesani syndrome 1 (OMIM:277600)
- AMER1 (APC membrane recruitment protein 1): osteopathia striata with cranial sclerosis (OMIM:300373)
- ARSB (arylsulfatase B): mucopolysaccharidosis type 6 (OMIM:253200)
- ARSK (arylsulfatase family member K): mucopolysaccharidosis, type 10 (OMIM:619698, 4/4)
- ATP7A (ATPase copper transporting alpha): occipital horn syndrome (OMIM:304150)
- COL11A1 (collagen type XI alpha 1 chain): Fibrochondrogenesis (ORPHA:2021, very frequent)
- COL11A2 (collagen type XI alpha 2 chain): Fibrochondrogenesis (ORPHA:2021, very frequent)
- DYM (dymeclin): Dyggve-Melchior-Clausen disease (ORPHA:239, frequent)
- FBN1 (fibrillin 1): Weill-Marchesani syndrome 2, dominant (OMIM:608328)
- GNPTAB (N-acetylglucosamine-1-phosphate transferase subunits alpha and beta): mucolipidosis type III, alpha/beta (OMIM:252600)
- IFT140 (intraflagellar transport 140): Cranioectodermal dysplasia 5 (OMIM:621180, 2/2)
- IL1RN (interleukin 1 receptor antagonist): sterile multifocal osteomyelitis with periostitis and pustulosis (OMIM:612852, 9/9)
- KCNJ8 (potassium inwardly rectifying channel subfamily J member 8): Cantú syndrome (ORPHA:1517, frequent)
- NEK9 (NIMA related kinase 9): NEK9-related lethal skeletal dysplasia (OMIM:617022, 2/4)
- PTDSS1 (phosphatidylserine synthase 1): Lenz-Majewski hyperostotic dwarfism (OMIM:151050, 15/15)
- PTH1R (parathyroid hormone 1 receptor): Eiken syndrome (OMIM:600002, 1/1)
- SERPINH1 (serpin family H member 1): osteogenesis imperfecta type 10 (OMIM:613848, 1/1)
- SETBP1 (SET binding protein 1): Schinzel-Giedion midface retraction syndrome (OMIM:269150); Schinzel-Giedion syndrome (ORPHA:798, frequent)
- SMAD4 (SMAD family member 4): Myhre syndrome (OMIM:139210, 4/8)
- SOST (sclerostin): sclerosteosis 1 (OMIM:269500)
- TFE3 (transcription factor binding to IGHM enhancer 3): intellectual developmental disorder, X-linked, syndromic, with pigmentary mosaicism and coarse facies (OMIM:301066, 1/2)
- TMEM53 (transmembrane protein 53): craniotubular dysplasia, Ikegawa type (OMIM:619727, 5/5)
- WNT7A (Wnt family member 7A): phocomelia, Schinzel type (OMIM:276820, 3/5)
- XYLT1 (xylosyltransferase 1): XYLT1-CDG (ORPHA:370930, frequent)

Further genes annotated to more specific terms (3):
- GUSB (glucuronidase beta)
- COMP (cartilage oligomeric matrix protein)
- GLB1 (galactosidase beta 1)

Identifier: HP:0000885
Synonyms: Wide ribs
Parent terms: is a Abnormal rib morphology
Child terms with annotated genes: Spatulate ribs (4)
